Compound: PD226554
Species: Homo sapiens
Database: Probes & Drugs

Targets (8):
- HTT (huntingtin): biochemical pActivity 5.0
- KDM4E (lysine demethylase 4E): biochemical pActivity 5.5
- KMT2A (lysine methyltransferase 2A): biochemical pActivity 4.5
- LMNA (lamin A/C): biochemical pActivity 4.6
- MAPT (microtubule associated protein tau): biochemical pActivity 4.95
- MEN1 (menin 1): biochemical pActivity 4.5
- RORC (RAR related orphan receptor C): biochemical pActivity 6.0
- SKA: biochemical pActivity 5.05
